integumental system (part 1 of 3)
Mus musculus, Alliance of Genome Resources curated wild-type expression

Identifier: EMAPA:17524
Parent terms: is a organ system
Child terms with annotated genes: skin (4653); integumental system gland (1082); mammary gland (1040); integumental system muscle (25); physiological umbilical hernia (65); nail (10); integumental system mesenchyme (46); integumental system placode (84); integument (874); mammary gland primordium (112); skin blood vessel (3)
Aspect: anatomical structure
Further genes annotated only to more specific terms: 3402

Genes expressed here (1455):
- Psmb1: (TS23, RNA in situ) PMID:21267068
- Mettl8: (TS23, RNA in situ) PMID:21267068
- Slc13a1: (TS22, RNA in situ) PMID:14681479
- Nid1: (TS19, immunohistochemistry) PMID:9151677
- Rpe: (TS22, RNA in situ) PMID:14681479
- En1: (TS22, RNA in situ) PMID:14681479
- Zfand5: (TS22, RNA in situ) PMID:14681479
- Acyp2: (TS22, RNA in situ) PMID:14681479
- Elovl5: (TS22, RNA in situ) PMID:14681479
- Cdh3 (cadherin 3): (TS22, RNA in situ) PMID:14681479
- Gmps: (TS22, RNA in situ) PMID:14681479
- Pfkp: (TS22, RNA in situ) PMID:14681479
- Itga3: (TS22, RNA in situ) PMID:14681479
- Mtcl3: (TS22, RNA in situ) PMID:14681479
- Dicer1: (TS22, RNA in situ) PMID:14681479
- Cdk14: (TS22, RNA in situ) PMID:14681479
- Adat1: (TS22, RNA in situ) PMID:14681479
- Zfp358: (TS22, RNA in situ) PMID:14681479
- Bcat2: (TS22, RNA in situ) PMID:14681479
- Map3k12: (TS22, RNA in situ) PMID:14681479
- Cops5 (COP9 signalosome subunit 5): (TS23, RNA in situ) PMID:15183309
- Pafah1b2: (TS22, RNA in situ) PMID:14681479
- Akr1b1: (TS22, RNA in situ) PMID:14681479
- Snhg8: (TS22, RNA in situ) PMID:14681479
- Dpysl4: (TS22, RNA in situ) PMID:14681479
- Galnt17: (TS22, RNA in situ) PMID:14681479
- Esco2: (TS22, RNA in situ) PMID:14681479
- Clock: (TS22, RNA in situ) PMID:14681479
- Mgat4a: (TS22, RNA in situ) PMID:14681479
- Cdk1: (TS22, RNA in situ) PMID:14681479
- Cnn3: (TS23, RNA in situ) PMID:21267068
- Sptlc3 (serine palmitoyltransferase, long chain base subunit 3): (TS22, RNA in situ) PMID:14681479
- Pla2g4e: (TS22, RNA in situ) PMID:14681479
- Uqcr10: (TS22, RNA in situ) PMID:14681479
- Spdef: (TS22, RNA in situ) PMID:14681479
- Slc19a1: (TS22, RNA in situ) PMID:14681479
- Impa2: (TS22, RNA in situ) PMID:14681479
- Pax7: (TS22, RNA in situ) PMID:14681479
- Hdac2: (TS19, RNA in situ) PMID:20979029
- Tnrc6a: (TS22, RNA in situ) PMID:14681479
- Pigv: (TS22, RNA in situ) PMID:14681479
- Golga4: (TS22, RNA in situ) PMID:14681479
- Zbtb18: (TS22, RNA in situ) PMID:14681479
- Oxct2b: (TS22, RNA in situ) PMID:14681479
- Aurkaip1: (TS22, RNA in situ) PMID:14681479
- Alg3 (ALG3 alpha-1,3- mannosyltransferase): (TS22, RNA in situ) PMID:14681479
- Fgf14: (TS22, RNA in situ) PMID:14681479
- Atp5mg: (TS22, RNA in situ) PMID:14681479
- Inppl1: (TS22, RNA in situ) PMID:14681479
- Nfrkb: (TS22, RNA in situ) PMID:14681479
- Dck: (TS22, RNA in situ) PMID:14681479
- Pgrmc1: (TS22, RNA in situ) PMID:14681479
- Atf5: (TS22, RNA in situ) PMID:14681479
- Elk3: (TS22, RNA in situ) PMID:14681479
- Efnb1: (TS22, RNA in situ) PMID:14681479
- Mboat1: (TS22, RNA in situ) PMID:14681479
- Csl: (TS22, RNA in situ) PMID:14681479
- Ndufs5: (TS22, RNA in situ) PMID:14681479
- Sox9 (SRY (sex determining region Y)-box 9): (TS22, RNA in situ) PMID:14681479
- Me2: (TS22, RNA in situ) PMID:14681479
- Suox: (TS22, RNA in situ) PMID:14681479
- Acad9 (acyl-Coenzyme A dehydrogenase family, member 9): (TS22, RNA in situ) PMID:14681479
- Adar: (TS22, RNA in situ) PMID:14681479
- Kpna2: (TS22, RNA in situ) PMID:14681479
- Atp6v0a1: (TS22, RNA in situ) PMID:14681479
- Cpt1a: (TS22, RNA in situ) PMID:14681479
- Scube3 (signal peptide, CUB domain, EGF-like 3): (TS21, RNA in situ) PMID:17258941; (TS23, RNA in situ) PMID:17258941; 1 more
- Gcat: (TS22, RNA in situ) PMID:14681479
- Cpe: (TS22, RNA in situ) PMID:14681479
- Tsnax: (TS23, RNA in situ) PMID:21267068
- Tgfbr1: (TS22, RNA in situ) PMID:14681479
- Mki67: (TS22, RNA in situ) PMID:14681479
- Prkag2: (TS22, RNA in situ) PMID:14681479
- Ctsl: (TS22, RNA in situ) PMID:14681479
- Dhcr24: (TS22, RNA in situ) PMID:14681479
- Mtmr6: (TS22, RNA in situ) PMID:14681479
- Sema5a: (TS22, RNA in situ) PMID:14681479
- Chst11: (TS22, RNA in situ) PMID:14681479
- Ube3b: (TS22, RNA in situ) PMID:14681479
- Smpx (small muscle protein, X-linked): (TS22, RNA in situ) PMID:14681479
- Slc38a10 (solute carrier family 38, member 10): (TS22, RNA in situ) PMID:14681479
- H3f3a (H3.3 histone A): (TS22, knock-in reporter) PMID:10556297
- Stmn4: (TS22, RNA in situ) PMID:14681479
- Dzip1: (TS23, RNA in situ) PMID:21267068
- Wnt8a: (TS22, RNA in situ) PMID:14681479
- Wnt7a: (TS22, RNA in situ) PMID:14681479
- Nedd4: (TS23, RNA in situ) PMID:21267068
- Tomm70a: (TS22, RNA in situ) PMID:14681479
- Qpct: (TS22, RNA in situ) PMID:14681479
- Meis2: (TS22, RNA in situ) PMID:14681479
- Gnpnat1: (TS22, RNA in situ) PMID:14681479
- Phox2a: (TS22, RNA in situ) PMID:14681479
- Psat1: (TS22, RNA in situ) PMID:14681479
- Pthlh: (TS23, knock-in reporter) PMID:16355280
- Mtpn: (TS22, RNA in situ) PMID:14681479
- Cdh5: (TS22, RNA in situ) PMID:14681479
- Atp5f1a: (TS22, RNA in situ) PMID:14681479
- Aadac: (TS22, RNA in situ) PMID:14681479
- Pitx3: (TS22, RNA in situ) PMID:14681479
- Epha3: (TS22, RNA in situ) PMID:14681479
- Mxd1: (TS22, RNA in situ) PMID:14681479
- Pla2g4a: (TS22, RNA in situ) PMID:14681479
- Tk1: (TS22, RNA in situ) PMID:14681479
- Vdr: (TS22, RNA in situ) PMID:14681479
- Atp2b1: (TS22, RNA in situ) PMID:14681479
- Ndst1: (TS22, RNA in situ) PMID:14681479
- Dusp7: (TS22, RNA in situ) PMID:14681479
- Bmp4: (TS22, RNA in situ) PMID:14681479; (TS20, knock-in reporter) PMID:20336610
- Sprr1a: (TS22, RNA in situ) PMID:14681479
- Rxrg: (TS22, RNA in situ) PMID:14681479
- Sox2: (TS22, RNA in situ) PMID:14681479
- Plcb1: (TS22, RNA in situ) PMID:14681479
- Notch3: (TS22, RNA in situ) PMID:14681479
- Fxn: (TS22, RNA in situ) PMID:9241270
- Mtmr7: (TS22, RNA in situ) PMID:14681479
- E2f4: (TS22, RNA in situ) PMID:14681479
- Foxe3 (forkhead box E3): (TS22, RNA in situ) PMID:14681479
- Srm: (TS22, RNA in situ) PMID:14681479
- Slc9a1: (TS22, RNA in situ) PMID:14681479
- Pfas: (TS22, RNA in situ) PMID:14681479
- Gpx6: (TS22, RNA in situ) PMID:14681479
- Myh10: (TS23, RNA in situ) PMID:21267068
- Mir206: (TS19, RNA in situ) PMID:23733266
- Idh1: (TS22, RNA in situ) PMID:14681479
- Rpn2: (TS22, RNA in situ) PMID:14681479
- Srebf1 (sterol regulatory element binding transcription factor 1): (TS22, RNA in situ) PMID:14681479
- Mcm5: (TS23, RNA in situ) PMID:21267068; (TS22, RNA in situ) PMID:14681479
- Fdps: (TS22, RNA in situ) PMID:14681479
- St6gal1: (TS22, RNA in situ) PMID:14681479
- Slc5a3: (TS22, RNA in situ) PMID:14681479
- Gch1: (TS22, RNA in situ) PMID:14681479
- Haus6 (HAUS augmin-like complex, subunit 6): (TS22, RNA in situ) PMID:14681479
- Adh7: (TS22, RNA in situ) PMID:14681479
- Atxn7: (TS23, RNA in situ) PMID:21267068
- Rhoj: (TS23, RNA in situ) PMID:21267068
- Ca3: (TS22, RNA in situ) PMID:14681479
- Cyp2j6: (TS22, RNA in situ) PMID:14681479
- Tac1: (TS22, RNA in situ) PMID:14681479; (TS20, RNA in situ) PMID:7545574
- Idh3b: (TS22, RNA in situ) PMID:14681479
- Kifc1: (TS22, RNA in situ) PMID:14681479
- Eps15: (TS22, immunohistochemistry) PMID:10906484
- Dgkz (diacylglycerol kinase zeta): (TS22, RNA in situ) PMID:14681479
- Reln: (TS22, RNA in situ) PMID:14681479
- Septin5: (TS22, RNA in situ) PMID:14681479
- Gck: (TS22, RNA in situ) PMID:14681479
- Extl3: (TS22, RNA in situ) PMID:14681479
- Pfkm (phosphofructokinase, muscle): (TS22, RNA in situ) PMID:14681479
- Cstb (cystatin B): (TS22, RNA in situ) PMID:14681479
- Arhgap11a (Rho GTPase activating protein 11A): (TS22, RNA in situ) PMID:14681479
- Krt33b: (TS23, RNA in situ) PMID:10559501; (TS24, RNA in situ) PMID:10559501
- Sv2b: (TS22, RNA in situ) PMID:14681479
- Dclk2: (TS22, RNA in situ) PMID:14681479
- Cox5a: (TS22, RNA in situ) PMID:14681479
- Igf2: (TS22, RNA in situ) PMID:14681479
- Nme7: (TS22, RNA in situ) PMID:14681479
- Strn4: (TS23, RNA in situ) PMID:21267068
- Ccnd2: (TS22, RNA in situ) PMID:14681479
- Polr3e: (TS22, RNA in situ) PMID:14681479
- Nars1: (TS22, RNA in situ) PMID:14681479
- Sar1a: (TS23, RNA in situ) PMID:21267068
- Ppt1: (TS22, RNA in situ) PMID:14681479
- Etfdh: (TS22, RNA in situ) PMID:14681479
- Nfs1: (TS22, RNA in situ) PMID:14681479
- Amd2: (TS22, RNA in situ) PMID:14681479
- P4hb: (TS22, RNA in situ) PMID:14681479
- Chd2: (TS22, RNA in situ) PMID:14681479
- Lta4h: (TS22, RNA in situ) PMID:14681479
- C1galt1: (TS22, RNA in situ) PMID:14681479
- Rrm2b: (TS22, RNA in situ) PMID:14681479
- Pklr: (TS22, RNA in situ) PMID:14681479
- Aurkb: (TS22, RNA in situ) PMID:14681479
- Melk (maternal embryonic leucine zipper kinase): (TS22, RNA in situ) PMID:14681479
- Cyp39a1: (TS22, RNA in situ) PMID:14681479
- Slc3a1: (TS22, RNA in situ) PMID:14681479
- Ces2g (carboxylesterase 2G): (TS22, RNA in situ) PMID:14681479
- Gpd1 (glycerol-3-phosphate dehydrogenase 1 (soluble)): (TS22, RNA in situ) PMID:14681479
- Gins1: (TS22, RNA in situ) PMID:14681479
- Sphk2: (TS22, RNA in situ) PMID:14681479
- Lynx1: (TS22, RNA in situ) PMID:14681479
- Acsl1: (TS22, RNA in situ) PMID:14681479
- Wnt11: (TS22, RNA in situ) PMID:14681479
- Asns: (TS22, RNA in situ) PMID:14681479
- Pank3: (TS22, RNA in situ) PMID:14681479
- Suv39h2: (TS22, RNA in situ) PMID:14681479
- Gys1: (TS22, RNA in situ) PMID:14681479
- Setd7 (SET domain containing (lysine methyltransferase) 7): (TS22, RNA in situ) PMID:14681479
- Syt6: (TS22, RNA in situ) PMID:14681479
- Neurog3: (TS22, RNA in situ) PMID:14681479
- Cntn3: (TS22, RNA in situ) PMID:14681479
- Ndufv3: (TS22, RNA in situ) PMID:14681479
- Tcf7: (TS22, RNA in situ) PMID:14681479
- Il11ra1 (interleukin 11 receptor subunit alpha 1): (TS23, RNA in situ) PMID:21267068
- Foxb2: (TS22, RNA in situ) PMID:14681479
- Hoxd11: (TS22, RNA in situ) PMID:14681479
- Cox7c: (TS22, RNA in situ) PMID:14681479
- Alox12e: (TS22, RNA in situ) PMID:14681479
- Btf3 (basic transcription factor 3): (TS22, RNA in situ) PMID:14681479
- Gucy1b1: (TS22, RNA in situ) PMID:14681479
- Nudt21: (TS22, RNA in situ) PMID:14681479
- Mpo: (TS22, RNA in situ) PMID:14681479
- Pif1: (TS23, RNA in situ) PMID:21267068
- Gmppb: (TS22, RNA in situ) PMID:14681479
- Tmem176b: (TS22, RNA in situ) PMID:14681479
- Ptgds: (TS22, RNA in situ) PMID:14681479
- Akr1a1 (aldo-keto reductase family 1, member A1): (TS22, RNA in situ) PMID:14681479
- Idi1: (TS22, RNA in situ) PMID:14681479
- Man1a (mannosidase 1, alpha): (TS22, RNA in situ) PMID:14681479
- Degs1: (TS22, RNA in situ) PMID:14681479
- Man1a2: (TS22, RNA in situ) PMID:14681479
- Penk: (TS22, RNA in situ) PMID:14681479
- Nrip1: (TS22, RNA in situ) PMID:14681479
- Cd38: (TS22, RNA in situ) PMID:14681479
- Ptpru: (TS22, RNA in situ) PMID:14681479
- Ap2b1: (TS22, RNA in situ) PMID:14681479
- Cds1: (TS22, RNA in situ) PMID:14681479
- Axl: (TS23, RNA in situ) PMID:21267068
- Map3k7cl: (TS22, RNA in situ) PMID:14681479
- Pla2g7: (TS22, RNA in situ) PMID:14681479
- Edar: (TS20, RNA in situ) PMID:12972005
- Cebpb: (TS22, RNA in situ) PMID:14681479
- Nt5e: (TS22, RNA in situ) PMID:14681479
- Dip2a: (TS22, RNA in situ) PMID:14681479
- Polr2h: (TS22, RNA in situ) PMID:14681479
- Dpm1: (TS22, RNA in situ) PMID:14681479
- Slc45a3: (TS22, RNA in situ) PMID:14681479
- Erh: (TS22, RNA in situ) PMID:14681479
- Prmt2 (protein arginine N-methyltransferase 2): (TS22, RNA in situ) PMID:14681479
- Prkcz: (TS22, RNA in situ) PMID:14681479
- Dusp10: (TS22, RNA in situ) PMID:14681479
- Pnck: (TS22, RNA in situ) PMID:14681479
- Ifngr2: (TS22, RNA in situ) PMID:14681479
- Efnb3: (TS22, RNA in situ) PMID:14681479
- Qars1: (TS22, RNA in situ) PMID:14681479
- Podxl: (TS22, RNA in situ) PMID:14681479
- Mgat2: (TS22, RNA in situ) PMID:14681479
- Ntrk1: (TS25, immunohistochemistry) PMID:15376326; (TS27, immunohistochemistry) PMID:15376326
- Ctnna2: (TS22, RNA in situ) PMID:14681479
- Ugt1a6b: (TS22, RNA in situ) PMID:14681479
- Pola2: (TS22, RNA in situ) PMID:14681479
- Atf6b: (TS22, RNA in situ) PMID:14681479
- Dgat2: (TS22, RNA in situ) PMID:14681479
- Cox6c: (TS22, RNA in situ) PMID:14681479
- Pgam1: (TS22, RNA in situ) PMID:14681479
- Fzd7 (frizzled class receptor 7): (TS22, RNA in situ) PMID:14681479
- Mvk: (TS22, RNA in situ) PMID:14681479
- Ptprm: (TS23, RNA in situ) PMID:21267068; (TS22, RNA in situ) PMID:14681479
- Slc22a17: (TS22, RNA in situ) PMID:14681479
- Aldh18a1: (TS22, RNA in situ) PMID:14681479
- Atp6v0a2: (TS22, RNA in situ) PMID:14681479
- Hnf4a: (TS22, RNA in situ) PMID:14681479
- Tkt: (TS22, RNA in situ) PMID:14681479
- Hmgn1: (TS23, RNA in situ) PMID:19303948; (TS22, RNA in situ) PMID:14681479
- Cdkn1a: (TS22, RNA in situ) PMID:14681479
- Gba1: (TS22, RNA in situ) PMID:14681479
- Mthfs: (TS22, RNA in situ) PMID:14681479
- Uqcrc1 (ubiquinol-cytochrome c reductase core protein 1): (TS22, RNA in situ) PMID:14681479
- Bace2: (TS22, RNA in situ) PMID:14681479
- Bco1: (TS22, RNA in situ) PMID:14681479
- Sostdc1: (TS21, RNA in situ) PMID:22509524; (TS19, RNA in situ) PMID:22509524; 1 more
- Cdh8: (TS22, RNA in situ) PMID:14681479
- Pikfyve: (TS22, RNA in situ) PMID:14681479
- Csnk2a2: (TS22, RNA in situ) PMID:14681479
- Ets1 (Ets proto-oncogene 1, transcription factor): (TS22, RNA in situ) PMID:14681479
- Syt13: (TS22, RNA in situ) PMID:14681479
- Syne2: (TS22, RNA in situ) PMID:14681479
- Cmas: (TS22, RNA in situ) PMID:14681479
- Suclg1: (TS22, RNA in situ) PMID:14681479
- Ncam2: (TS22, RNA in situ) PMID:14681479
- Cenpf: (TS22, RNA in situ) PMID:14681479
- Man2b1: (TS22, RNA in situ) PMID:14681479
- Kif5a (kinesin family member 5A): (TS22, RNA in situ) PMID:14681479
- Slco4c1: (TS22, RNA in situ) PMID:14681479
- Gcsh: (TS22, RNA in situ) PMID:14681479
- Prrx2: (TS22, RNA in situ) PMID:14681479
- Cask: (TS22, RNA in situ) PMID:14681479
- Tle2: (TS22, RNA in situ) PMID:14681479
- Atm: (TS22, RNA in situ) PMID:14681479
- Rars1 (arginyl-tRNA synthetase 1): (TS22, RNA in situ) PMID:14681479
- Alg2: (TS22, RNA in situ) PMID:14681479
- Uros: (TS22, RNA in situ) PMID:14681479
- Mmp15 (matrix metallopeptidase 15): (TS22, RNA in situ) PMID:14681479
- Fgf11: (TS22, RNA in situ) PMID:14681479
- Pcdha: (TS22, RNA in situ) PMID:14681479
- Inpp5e: (TS22, RNA in situ) PMID:14681479
- Sema3c: (TS22, RNA in situ) PMID:14681479
- Nfix: (TS22, RNA in situ) PMID:14681479
- Fgf12: (TS22, RNA in situ) PMID:14681479
- Cfap410: (TS22, RNA in situ) PMID:14681479
- Aldoc: (TS22, RNA in situ) PMID:14681479
- Anp32a: (TS22, RNA in situ) PMID:14681479
- Gpr88: (TS22, RNA in situ) PMID:14681479
- Esr1: (TS22, RNA in situ) PMID:14681479
- Nr2f2: (TS22, RNA in situ) PMID:14681479
- Ca12: (TS22, RNA in situ) PMID:14681479; (TS22, RNA in situ) PMID:17626619
- Zfp788: (TS22, RNA in situ) PMID:14681479
- Tbk1: (TS22, RNA in situ) PMID:14681479
- Bambi: (TS22, RNA in situ) PMID:14681479
- Dmrta2: (TS22, RNA in situ) PMID:14681479
- Nkx2-1: (TS22, RNA in situ) PMID:14681479
- Slc25a21 (solute carrier family 25 (mitochondrial oxodicarboxylate carrier), member 21): (TS22, RNA in situ) PMID:14681479
- Ogt: (TS22, RNA in situ) PMID:14681479
- Ezr: (TS22, RNA in situ) PMID:14681479
- Tead2: (TS23, RNA in situ) PMID:21267068
- Btg3: (TS22, RNA in situ) PMID:14681479
- Pde6d: (TS22, RNA in situ) PMID:14681479
- Ndufs2: (TS22, RNA in situ) PMID:14681479
- Atp5mc3: (TS22, RNA in situ) PMID:14681479
- Col4a1: (TS22, RNA in situ) PMID:14681479
- Bnip3l: (TS22, RNA in situ) PMID:14681479
- Irx1: (TS22, RNA in situ) PMID:14681479
- Ip6k1: (TS22, RNA in situ) PMID:14681479
- Atrx: (TS22, RNA in situ) PMID:14681479
- Hagh: (TS22, RNA in situ) PMID:14681479
- Ucp2: (TS22, RNA in situ) PMID:14681479
- Ca10: (TS22, RNA in situ) PMID:14681479
- Cpt2: (TS22, RNA in situ) PMID:14681479
- Cited2: (TS22, RNA in situ) PMID:14681479
- Slc16a6: (TS22, RNA in situ) PMID:14681479
- Pfkfb2: (TS22, RNA in situ) PMID:14681479
- Psap: (TS22, RNA in situ) PMID:14681479
- Col6a1 (collagen, type VI, alpha 1): (TS22, RNA in situ) PMID:14681479
- Nipbl (NIPBL cohesin loading factor): (TS22, RNA in situ) PMID:14681479
- Fn1: (TS19, immunohistochemistry) PMID:9151677
- Ak2: (TS22, RNA in situ) PMID:14681479
- Pou3f4: (TS22, RNA in situ) PMID:14681479
- Ugdh: (TS22, RNA in situ) PMID:14681479
- Gadd45g: (TS22, RNA in situ) PMID:14681479
- Ctnna1: (TS22, RNA in situ) PMID:14681479
- Ndufb8 (NADH:ubiquinone oxidoreductase subunit B8): (TS22, RNA in situ) PMID:14681479
- Mecp2: (TS22, RNA in situ) PMID:14681479
- Plxna3: (TS22, RNA in situ) PMID:14681479
- Trib2: (TS22, RNA in situ) PMID:14681479
- Taf1d: (TS22, RNA in situ) PMID:14681479
- Phf2 (PHD finger protein 2): (TS22, RNA in situ) PMID:14681479
- Psmc3: (TS22, RNA in situ) PMID:14681479
- Map3k2: (TS22, RNA in situ) PMID:14681479
- Plcz1: (TS22, RNA in situ) PMID:14681479
- Apbb1: (TS22, RNA in situ) PMID:14681479
- Vim: (TS22, RNA in situ) PMID:14681479
- Hlf: (TS22, RNA in situ) PMID:14681479
- Actc1: (TS22, RNA in situ) PMID:14681479
- Cntf: (TS22, RNA in situ) PMID:14681479
- Polr2g: (TS22, RNA in situ) PMID:14681479
- Il11ra2: (TS23, RNA in situ) PMID:21267068
- Col18a1: (TS22, RNA in situ) PMID:14681479
- mt-Co3: (TS22, RNA in situ) PMID:14681479
- Sod1: (TS22, RNA in situ) PMID:14681479
- Ndufv2: (TS22, RNA in situ) PMID:14681479
- Atp6v1b1: (TS22, RNA in situ) PMID:14681479
- Plcd3: (TS22, RNA in situ) PMID:14681479
- Plcl2: (TS22, RNA in situ) PMID:14681479
- Galnt18: (TS22, RNA in situ) PMID:14681479
- Wnt10b: (TS22, RNA in situ) PMID:14681479
- Etv6: (TS22, RNA in situ) PMID:14681479
- Mir9-2hg: (TS22, RNA in situ) PMID:14681479
- Tubb4a: (TS22, RNA in situ) PMID:14681479
- Sdhb: (TS22, RNA in situ) PMID:14681479
- Col1a2: (TS23, RNA in situ) PMID:21267068
- Ntf3: (TS19, knock-in reporter) PMID:8982156; (TS27, immunohistochemistry) PMID:15376326; 3 more
- Slc10a3: (TS22, RNA in situ) PMID:14681479
- Cldn8: (TS22, RNA in situ) PMID:14681479
- Cdk4: (TS22, RNA in situ) PMID:14681479
- Cdc14a: (TS22, RNA in situ) PMID:14681479
- Prkaca: (TS22, RNA in situ) PMID:14681479
- Galnt10: (TS22, RNA in situ) PMID:14681479
- Inmt: (TS22, RNA in situ) PMID:14681479
- Abcc4: (TS22, RNA in situ) PMID:14681479
- Ror1: (TS22, RNA in situ) PMID:14681479
- Npepps: (TS22, RNA in situ) PMID:14681479
- Jarid2: (TS22, RNA in situ) PMID:14681479
- AI606473: (TS22, RNA in situ) PMID:14681479
- Cox4i1: (TS22, RNA in situ) PMID:14681479
- Cbr1: (TS22, RNA in situ) PMID:14681479
- Idh2 (isocitrate dehydrogenase 2 (NADP+), mitochondrial): (TS22, RNA in situ) PMID:14681479
- Cpxm1: (TS22, RNA in situ) PMID:14681479
- Gan: (TS22, RNA in situ) PMID:14681479
- Nt5c1a: (TS22, RNA in situ) PMID:14681479
- Pde4d: (TS22, RNA in situ) PMID:14681479
- Gtf2h2: (TS22, RNA in situ) PMID:14681479
- Arid1b: (TS22, RNA in situ) PMID:14681479
- Nxn: (TS23, RNA in situ) PMID:21267068
- Lmo1: (TS22, RNA in situ) PMID:14681479
- Slc35f2: (TS22, RNA in situ) PMID:14681479
- Fkbp3: (TS22, RNA in situ) PMID:14681479
- Prrx1: (TS22, RNA in situ) PMID:14681479
- Plk1: (TS22, RNA in situ) PMID:14681479
- Six5: (TS22, RNA in situ) PMID:14681479
- Itsn1: (TS22, RNA in situ) PMID:14681479
- St6galnac4: (TS22, RNA in situ) PMID:14681479
- Slc15a2 (solute carrier family 15 (H+/peptide transporter), member 2): (TS22, RNA in situ) PMID:14681479
- Sdhd: (TS22, RNA in situ) PMID:14681479
- Zbtb16: (TS22, RNA in situ) PMID:14681479
- Os9: (TS22, RNA in situ) PMID:14681479
- Coxfa4l2: (TS22, RNA in situ) PMID:14681479
- Ubr4: (TS22, RNA in situ) PMID:14681479
- Hk1: (TS22, RNA in situ) PMID:14681479
- Dazap1: (TS22, RNA in situ) PMID:14681479
- Polr2i: (TS22, RNA in situ) PMID:14681479
- Gclc: (TS22, RNA in situ) PMID:14681479
- Phc1 (polyhomeotic 1): (TS22, RNA in situ) PMID:14681479
- Pisd: (TS22, RNA in situ) PMID:14681479
- Ocln: (TS22, RNA in situ) PMID:14681479
- Stag2 (STAG2 cohesin complex component): (TS22, RNA in situ) PMID:14681479
- Fgf9: (TS22, RNA in situ) PMID:14681479
- Ncor1: (TS22, RNA in situ) PMID:14681479
- Anxa11: (TS22, RNA in situ) PMID:14681479
- Ndufa1: (TS22, RNA in situ) PMID:14681479
- Ip6k2: (TS22, RNA in situ) PMID:14681479
- Cdca5: (TS22, RNA in situ) PMID:14681479
- Sik1: (TS22, RNA in situ) PMID:14681479
- Mgll: (TS22, RNA in situ) PMID:14681479
- Psph: (TS22, RNA in situ) PMID:14681479
- Adcy5: (TS22, RNA in situ) PMID:14681479
- Lss: (TS22, RNA in situ) PMID:14681479
- Arid1a: (TS22, RNA in situ) PMID:14681479
- Pigk: (TS22, RNA in situ) PMID:14681479
- Mknk1: (TS22, RNA in situ) PMID:14681479
- Rad21: (TS22, RNA in situ) PMID:14681479
- Aldh1a2: (TS22, RNA in situ) PMID:14681479
- Got2: (TS22, RNA in situ) PMID:14681479
- Ftcd: (TS22, RNA in situ) PMID:14681479
- Ano1 (anoctamin 1, calcium activated chloride channel): (TS22, RNA in situ) PMID:14681479
- Smpd1: (TS22, RNA in situ) PMID:14681479
- Acad8: (TS22, RNA in situ) PMID:14681479
- Trps1: (TS21, RNA in situ) PMID:18054290; (TS22, RNA in situ) PMID:14516672
- Fgf2: (TS22, RNA in situ) PMID:14681479
- Oat: (TS22, RNA in situ) PMID:14681479
- Gpx8: (TS23, RNA in situ) PMID:21267068; (TS22, RNA in situ) PMID:14681479
- Lhx4: (TS22, RNA in situ) PMID:14681479
- Rnf128: (TS22, RNA in situ) PMID:14681479
- Sars2: (TS22, RNA in situ) PMID:14681479
- Neurog2: (TS22, RNA in situ) PMID:14681479
- Map2k3: (TS22, RNA in situ) PMID:14681479
- Prdx6b (peroxiredoxin 6B): (TS22, RNA in situ) PMID:14681479
- Pld3: (TS22, RNA in situ) PMID:14681479
- Rec8: (TS22, RNA in situ) PMID:14681479
- Pde3a: (TS22, RNA in situ) PMID:14681479
- Hyal3: (TS22, RNA in situ) PMID:14681479
- Msx2: (TS22, RNA in situ) PMID:14681479
- Sox11: (TS22, RNA in situ) PMID:14681479
- Ppa1: (TS22, RNA in situ) PMID:14681479
- Hspb8: (TS22, RNA in situ) PMID:14681479
- Fgf18: (TS22, RNA in situ) PMID:14681479
- Tpi1: (TS22, RNA in situ) PMID:14681479
- Dcn: (TS22, RNA in situ) PMID:14681479
- Abcg1: (TS22, RNA in situ) PMID:14681479
- Fars2: (TS22, RNA in situ) PMID:14681479
- Nek6: (TS22, RNA in situ) PMID:14681479
- Pfkfb3: (TS22, RNA in situ) PMID:14681479
- Copg1: (TS22, RNA in situ) PMID:14681479
- Cdh11: (TS22, RNA in situ) PMID:14681479
- Galnt9: (TS22, RNA in situ) PMID:14681479
- Lrp5: (TS22, RNA in situ) PMID:14681479
- Smc4: (TS22, RNA in situ) PMID:14681479
- Ap2m1: (TS22, RNA in situ) PMID:14681479
- Prkd3: (TS22, RNA in situ) PMID:14681479
- Fah: (TS22, RNA in situ) PMID:14681479
- Plcb3: (TS22, RNA in situ) PMID:14681479
- Mecom: (TS22, RNA in situ) PMID:14681479
- Pmel: (TS22, RNA in situ) PMID:14681479
- Yars1: (TS22, RNA in situ) PMID:14681479
- Mtap: (TS22, RNA in situ) PMID:14681479
- Enpp1: (TS22, RNA in situ) PMID:14681479
- Glul: (TS22, RNA in situ) PMID:14681479
- Mboat7: (TS22, RNA in situ) PMID:14681479
- Helz2: (TS22, RNA in situ) PMID:14681479
- Prdx1 (peroxiredoxin 1): (TS22, RNA in situ) PMID:14681479
- Tmeff1: (TS22, RNA in situ) PMID:14681479
- Lix1: (TS22, RNA in situ) PMID:14681479
- Uchl1: (TS22, RNA in situ) PMID:14681479
- Mid2: (TS22, RNA in situ) PMID:14681479
- Tcf7l2: (TS22, RNA in situ) PMID:14681479
- Twf1: (TS22, RNA in situ) PMID:14681479
- Mef2c (myocyte enhancer factor 2C): (TS22, RNA in situ) PMID:14681479
- Nr4a2 (nuclear receptor subfamily 4, group A, member 2): (TS22, RNA in situ) PMID:14681479
- Xylt2: (TS22, RNA in situ) PMID:14681479
- Pi4k2a (phosphatidylinositol 4-kinase type 2 alpha): (TS22, RNA in situ) PMID:14681479
- Birc5: (TS22, RNA in situ) PMID:14681479
- Rfx7 (regulatory factor X, 7): (TS22, RNA in situ) PMID:14681479
- Nkx2-4: (TS22, RNA in situ) PMID:14681479
- Aff4: (TS22, RNA in situ) PMID:14681479
- Aldh4a1: (TS22, RNA in situ) PMID:14681479
- Hmgcs1: (TS22, RNA in situ) PMID:14681479
- Grhl3: (TS22, RNA in situ) PMID:14681479
- Sdhc: (TS22, RNA in situ) PMID:14681479
- Inpp4a (inositol polyphosphate-4-phosphatase, type I): (TS22, RNA in situ) PMID:14681479
